Organism: Homo sapiens
Source: Harmonizome dataset GeneRIF Biological Term Annotations
Set type: biological term
Association: gene-biological term associations from literature-supported statements describing functions of genes
Measurement: association by literature curation

Genes (832):
ABALON, ABCA1, ABCA3, ABCA7, ABCB1, ABCC1, ABCG1, ABCG2, ABL1, ACKR3, ADAM10, ADAM12, ADCYAP1, ADGRB1, ADIPOQ, ADM, AGAP2, AGER, AGO1, AGO2, AGPS, AGT, AGTR1, AIFM1, AIFM3,
AIMP1, AIP, AIRE, AK2, AKAP8, AKR1B1, AKT1, AKT2, AKT3, ALB, ALK, ALKBH7, ALOX5, AMBRA1, ANO1, ANXA1, ANXA2, ANXA4, ANXA5, APAF1, APBB2, APC, APCS, APIP, APOH,
APP, AR, ARF4, ARRB2, ATG12, ATG16L1, ATG5, ATG7, ATM, ATP13A2, ATP1A1, ATR, ATXN2, ATXN3, AURKA, AURKB, AVEN, AXL, B3GAT1, BABAM2, BACH2, BAD, BAG1, BAG3, BAG6,
BAK1, BAX, BBC3, BCAR1, BCL2, BCL2L1, BCL2L10, BCL2L11, BCL2L14, BCL3, BCL6, BCLAF1, BCR, BECN1, BHLHE40, BID, BIRC2, BIRC3, BIRC5, BIRC6, BIRC7, BMF, BMI1, BMX, BNIP1,
BNIPL, BOK, BRAF, BRCA1, BRCA2, C1QA, C1QBP, C1QC, C3, C4B, C4BPB, CA8, CABLES2, CACNA1A, CALHM1, CALR, CAMLG, CANX, CAPN1, CAPN2, CASP1, CASP10, CASP2, CASP3, CASP4,
CASP5, CASP6, CASP7, CASP8, CASP9, CCL2, CCL7, CCN1, CCNB1, CCND1, CCNT1, CCR1, CCR3, CCR7, CD14, CD209, CD27, CD36, CD37, CD4, CD40, CD40LG, CD44, CD46, CD59,
CD69, CD80, CD86, CD9, CD93, CDC25A, CDC42, CDC7, CDCA7L, CDIP1, CDK1, CDK2, CDKN1A, CDKN1C, CDKN2A, CDR2, CEACAM5, CEBPA, CELF2, CERT1, CFH, CFLAR, CFP, CHEK1, CHEK2,
CHMP5, CHRM3, CHUK, CLIC4, CLSPN, CMA1, CMTM8, COPS5, COPS6, COX6C, COX7B, CPS1, CREB1, CRELD1, CRLS1, CRP, CSN3, CSNK2A1, CTCF, CTNNB1, CTSB, CTSD, CX3CL1, CXCL10, CXCL12,
CXCL8, CXCR3, CXCR4, CYBB, CYCS, DAB2IP, DAPK1, DAXX, DCLK1, DCT, DDIT3, DDX47, DEGS1, DESI2, DFFA, DFFB, DHCR24, DHX32, DIABLO, DKK2, DLAT, DNASE1L3, DNM1L, E2F1, EBAG9,
EBI3, EDN1, EGF, EGFR, EGR1, EGR2, EIF2AK2, EIF2AK3, EIF2S1, EIF4E, EIF4G1, EIF4G2, EIF5A, ELAVL1, ELMO1, EMD, ENDOG, ENO1, ENOX2, EPB41L3, EPHA1, EPO, ERBB2, ERBB4, ESR1,
ESR2, EZH2, EZR, F2, F2R, FADD, FAF1, FAIM, FAM162A, FAM3B, FANCD2, FAS, FASLG, FBXW7, FCAR, FCER2, FCGR2A, FCMR, FCN3, FERMT3, FGF7, FGFR1, FGFR3, FHIT, FIS1,
FLCN, FLI1, FLT1, FOXL2, FOXM1, FOXO1, FOXO3, FOXP3, FPR1, FUT4, FYN, GABARAP, GABRA1, GADD45A, GAK, GALC, GALNT14, GAPDH, GCG, GDF15, GFER, GGT1, GHRL, GJA1, GJB2,
GKN1, GLO1, GNLY, GNRH1, GP1BA, GPSM1, GPX2, GSK3B, GSN, GSTO1, GSTP1, GULP1, GZMB, H1-1, H1-2, H1-3, H2AX, H3-4, H3C14, HAVCR1, HAVCR2, HAX1, HCST, HDAC1, HDAC2,
HDAC9, HDGF, HFE, HGF, HIF1A, HIP1, HIPK2, HK1, HK2, HMGB1, HMMR, HMOX1, HNF1A, HNF1B, HNRNPA1, HNRNPC, HOMER1, HOXA5, HOXA@, HOXD@, HRAS, HRG, HRK, HSF1, HSP90AA1,
HSP90AA2P, HSPA1A, HSPA1B, HSPA5, HSPB1, HSPB2, HSPD1, HTRA2, HTT, HUWE1, IAPP, ICAM1, ICAM2, ICAM3, ID1, ID3, IDH2, IER3, IFNG, IFT57, IGF1, IGF1R, IGF2, IGFBP3, IGFBP5,
IGFBP6, IL10, IL12A, IL12B, IL17A, IL1A, IL1B, IL2, IL21R, IL24, IL27, IL33, IL6, IL7, ING1, ING2, ING4, IP6K2, IRAK4, IRF3, IRF7, IRS1, ITGA2, ITGAV, ITGB1,
ITGB2, ITGB3, JAK1, JAK2, JMJD6, JUN, KAT2B, KAT5, KCNA3, KCNA5, KCNE3, KIF1B, KIT, KITLG, KLF10, KLF6, KMT2B, KNG1, KRAS, KRT18, LALBA, LAMP1, LAMP2, LATS1, LCK,
LCN2, LEP, LGALS1, LGALS3, LMNA, LMNB1, LOXL2, LRG1, LRP1, LTF, LYN, MADD, MAN2C1, MAOA, MAP2K4, MAP3K15, MAP3K5, MAP3K7, MAPK1, MAPK11, MAPK12, MAPK14, MAPK3, MAPK8, MAPK8IP1,
MAPK9, MAPT, MBL2, MCAM, MCL1, MDC1, MDM2, MDM4, MEFV, MERTK, MET, MFGE8, MFN2, MIF, MIR106A, MIR125B1, MIR145, MIR221, MIR222, MIR223, MIR24-2, MIR30D, MIR34A, MIR34B, MIR34C,
MIRLET7A1, MIRLET7C, MMP14, MMP2, MMP9, MOAP1, MOB4, MPO, MPV17, MSN, MST1, MSX1, MSX2, MT-CO2, MTCH2, MTDH, MTOR, MUC1, MUC16, MX1, MYC, MYCN, NACA, NBN, NCOR1,
NDRG2, NDUFA13, NEWENTRY, NFE2L2, NFKB1, NFKB2, NGF, NLRP10, NLRP12, NLRP2, NLRP3, NLRP7, NME4, NOG, NOL3, NOS2, NOTCH1, NOTCH2, NPM1, NPTX1, NPTX2, NR3C1, NR4A1, NRGN, NTF3,
NTRK1, NTRK2, NUCLEOLIN, NUMA1, OLR1, OPA1, OPRK1, ORAI1, P2RX7, P2RY6, PA2G4, PABPC1, PABPC4, PABPC5, PABPN1, PACS2, PADI2, PAK2, PARP1, PAWR, PAX2, PAX6, PBX1, PCMT1, PDCD5,
PDCD6, PDCD6IP, PDIA2, PEBP1, PECAM1, PER1, PER3, PERP, PFN1, PHB1, PHGDH, PIAS3, PIK3CA, PIK3CG, PIN1, PIP5K1A, PITX1, PKHD1, PKNOX1, PLA2G2A, PLA2G4A, PLA2G6, PLAUR, PLCE1, PLCG1,
PLEKHF2, PLG, PLK1, PMAIP1, PML, POU1F1, POU5F1, PPARA, PPARD, PPARG, PPARGC1A, PPID, PPM1D, PPP1R11, PPP1R12A, PPP1R13B, PPP1R13L, PPP5C, PRDM1, PRDX3, PRF1, PRKAA1, PRKAB1, PRKCA, PRKCD,
PRKCE, PRKCZ, PRKDC, PRKN, PRL, PRNP, PRODH2, PROS1, PRP4K, PRTN3, PSENEN, PSIP1, PSRC1, PTAFR, PTBP1, PTEN, PTGER2, PTGER4, PTGS2, PTHLH, PTK2, PTK2B, PTMA, PTPN12, PTPN13,
PTPN2, PTPN5, PTPRC, PTPRH, PTRH2, PTX3, PYCARD, RAC1, RAD21, RAD9A, RAN, RANBP1, RANBP9, RARA, RASA1, RASSF1, RASSF2, RASSF7, RB1, RBM10, RBM5, RBP1, RCAN1, RDX, RELA,
RELL1, RELL2, RELT, RFK, RGN, RHBDD1, RHBDD3, RHEB, RHOA, RHOBTB2, RIPK1, RIPK3, RMDN3, RNF144A, RNF186, RNF34, RO60, ROCK1, ROMO1, RPS6KB1, RTL10, RTN1, RTN3, RUNX1, RXRA,
RYR2, S100B, SCARB1, SCN3B, SDC2, SELENOH, SERPINB4, SERPINB5, SERPINB9, SERPINF1, SFTPA1, SFTPC, SFTPD, SGMS1, SH2D1A, SHC1, SIAH1, SIGLEC9, SIRPA, SIRT1, SIRT2, SIVA1, SKI, SLC18A3, SLC5A1,
SLC8A1, SLPI, SMPD1, SNCA, SNRNP70, SOD1, SOD2, SOX4, SP1, SP3, SPHK1, SPHK2, SPN, SPTA1, SQSTM1, SRC, SRF, SSB, SSH2, ST13, ST8SIA1, STAB1, STAR, STAT1, STAT2,
STAT3, STIM1, STK3, STK39, STK4, STX4, SULF1, SYVN1, TACSTD2, TAGLN, TAL1, TAOK1, TEAD1, TERT, TFPI, TGFA, TGFB1, TGFB2, TGFBI, TGM2, THBS1, THEMIS2, TIA1, TIAL1, TIGAR,
TIMD4, TIMP1, TIMP3, TLE5, TLR2, TLR3, TLR4, TLR5, TLR9, TMBIM4, TMBIM6, TNF, TNFRSF10A, TNFRSF10B, TNFRSF10C, TNFRSF10D, TNFRSF11A, TNFRSF1A, TNFRSF1B, TNFRSF25, TNFRSF6B, TNFSF10, TNFSF12, TNFSF14, TOMM70,
TOP1, TOP2A, TP53, TP53AIP1, TP53BP2, TP53I11, TP63, TP73, TPT1, TPX2, TRADD, TRAF2, TRAF3, TRIB3, TRIM21, TRPM7, TRPV1, TRPV2, TRRAP, TSPO, TSPY1, TULP1, TWIST1, TXNIP, TYMP,
TYRO3, UBASH3A, UBE2N, UBXN2A, UGT8, UNC5D, USO1, USP18, USP7, USP9X, UTRN, UVRAG, VDAC1, VDAC2, VEGFA, VGLL4, VHL, VIM, VIPR2, VOPP1, VWF, WNT16, WNT2, WNT3, WT1,
WWOX, XBP1, XIAP, XKR8, XPA, YAP1, ZBTB7A

Gene list: apoptotic
